Set: LMX1A
Species: Homo sapiens
Database: Harmonizome dataset Pathway Commons Protein-Protein Interactions
Description: LIM homeobox transcription factor 1, alpha. This gene encodes a homeodomain and LIM-domain containing protein. The encoded protein is a transcription factor that acts as a positive regulator of insulin gene transcription. This gene also plays a role in the development of dopamine producing neurons during embryogenesis. Mutations in this gene are associated with an increased risk of developing Parkinson's disease. Alternate splicing results in multiple transcript variants. [provided by RefSeq, Feb 2012] (NCBI Entrez Gene Database, 4009)
Link: http://www.ncbi.nlm.nih.gov/gene/4009
Set type: interacting protein
Association: protein-protein associations from low-throughput or high-throughput protein-protein interaction data
Measurement: association by data aggregation

Genes (5):
- BMPR2 (bone morphogenetic protein receptor type 2)
- ISL1 (ISL LIM homeobox 1)
- LDB1 (LIM domain binding 1)
- LHX3 (LIM homeobox 3)
- TCF3 (transcription factor 3)
